GO term: defense response to nematode
Species: Homo sapiens
Database: Gene Ontology annotations
Description: A response to protect an organism from a directly detected or perceived external threat from a nematode or nematodes, which results in restriction of damage to the organism attacked or prevention/recovery from the infection caused by the attack.
Identifier: GO:0002215
Synonyms: physiological defense response to nematode
Parent terms: is a defense response; is a response to other organism
Aspect: biological process
Evidence codes: ISS sequence or structural similarity

Genes annotated directly (1):
- TNFSF4 (TNF superfamily member 4): involved in, ISS
